Organism: Homo sapiens
Source: ChEA3 tissue library, hematopoietic
Content: genes co-expressed with the factor in samples of this tissue

Co-expressed genes (300):
AC026954.6, RP4-798A17.5, CYCSP5, RPL23AP36, EIF4A2P2, GAPDHP59, TMEM86A, RP11-807E13.3, ZNF540, ZC2HC1C, CYCSP24, BPIFB5P, RPL26P35, MTND1P9, TYRO3P, RP11-301M17.1, DDX18P5, POT1, EPHX2, DNM3, RP11-640N20.1, RP11-471L13.3, HECTD1, RP11-438N5.2, NUDT6,
IRF4, CTA-246H3.8, LDAH, LRRC40, FABP3P2, SGO1, RP11-624D20.1, RPL7P42, TTC21A, MYL6P3, FUCA1P1, MYCBP, IGLJ1, CCDC28A-AS1, TSC1, IGKJ2, BMP8A, XXBAC-BPGBPG24O18.1, HRK, PARG, ZNF627, CEP72, AC009963.5, RP11-433O3.1, E2F5,
IGKJ1, NOAZFP, MAP1A, CTD-2045M21.1, ZNF776, RP11-507K13.6, RP11-271K11.5, MAGEE1, IGKJ3, SEH1L, MAP2K4, RPL12P28, KCTD18, SEC23A, IGKJ5, TARBP1, KRIT1, NMNAT1, TMPRSS11D, CERS2, THUMPD1, RP11-777B9.4, BEND7, RP11-123M21.2, LRRC17,
ZMYM3, BAZ2B, DUOXA1, WDR72, AURKC, CD79B, CLASP1, CTD-2319I12.10, ANKRD23, MSRB2, RPL23AP95, ZDHHC4, SLC7A6, ZNF10, KPNA1, COX6CP14, PPP1R3F, RGPD8, DORIP1, KCNA2, RALGPS1, TIA1, SSR2, CTB-134H23.2, RP11-528A10.2,
SATB1, POLI, GDI2P2, NFIL3, TIPE2, MZT1, NOL9, H2AC9P, ZBED10P, APBB2, ZNF346, PAK1, RP11-112N23.1, NMRK1, RUFY2, SLC25A16, RP1-300I2.2, CCNYL2, PPM1D, ALPK1, CTXND1, RP11-1109M24.7, LRP5L, NPTXR, RP11-824M15.3,
AC254788.1, DENND4A, MTMR8, RP11-83M16.3, FPGT-TNNI3K, SOX5, HNRNPA1P11, L3MBTL3, RPL35AP33, LL0XNC01-131B10.2, KCNA1, RP11-141C7.2, DNAJB7, ZNF658, PDS5A, HS2ST1, SKA2, ABCC2, IDSP1, ZNF530, TRIM37, APOC1P1, SYT8, EEF1B2P4, ZBTB40,
TM9SF2, RGS17, ZNF454, ITPRIPL2, SLC12A8, AP3M1, CDH12P2, UBQLN4, ITPR2, PLK2, AGBL3, PGAM5, SLC7A6OS, E2F2, KCNMB3, CHORDC2P, PTCHD3P1, PCDHB11, ADGRG6, AOC4P, KRT26, RP11-244N20.7, RP11-278L15.6, AKR1B1P1, DDX11L5,
ZNF462, HDHD2, DRC7, AC021016.7, PSMC1P3, ANKRD65, RPS7P8, PIN4P1, RASAL1, YWHAQP5, RP4-595K12.1, CTBP2P6, C1orf35, POLR2J4, CTC-463N11.1, DACH1, OXT, GCSAML, GNE, GBA1LP, METTL4, PA2G4P1, DNAJC19P1, DPH5, PDZK1,
ZNF93, ETV7, IGKJ4, E2F3P2, RP11-161H23.8, AP000435.3, RPL7P33, RP11-144C15.1, NIT2, ZRANB3, LARP7P2, OSGIN1, KCNIP2, RPS20P35, RP11-367J7.4, TIMCCP1, ZNF814, ZNF701, SNX30, KLHDC1, RP11-404O13.4, NONOP2, FBXW8, TMEM170A, CLEC17A,
ARPC2, PPP4R1, ALPK2, CCDC27, VAPB, RPS24P13, HSPE1-MOB4, CRYGS, TMSB15B, HMGN3, ZNF674, RNASE10, RP11-1109M24.13, EDA, DLD, SYT1, KIAA1549, EEF1GP8, CMTM7, CCDC38, NUBP1, ZNF678, NKTR, TRIM22, MS4A4E,
USP26, ZNF154, AK3, ZC3H12C, HMGN1P28, ADPRM, RPL12P48, RP11-452D2.2, CH507-236L23.2, CH507-338C24.2, ZNF763, WDR37, DDX18P1, SLC68A2P, RP13-1056D16.2, NOSTRIN, RIMKLBP2, NAT16, RPL12P2, VPS41, CLEC2D, RP1-199J3.5, RIPK1, SGPP2, ZNF805,
ZFAND4, PGBD1, AC079834.1, BLOC1S2, AC092933.4, RP11-678L1.1, IGF2BP3, ZFP91-CNTF, PPP1R3G, PAWR, ARPP19, GPR22, GIPC1, AC011380.8, ELP4, SLC25A25, MBLAC1, FAM74A4, MED23, NRXN1, CEP57L1, C1QTNF3-AMACR, NR3C2, RP11-449H3.3, ZNF773

Transcription factor: ZNF852 (zinc finger protein 852)
